Organism: Homo sapiens
Source: Harmonizome dataset HMDB Metabolites of Enzymes
Set type: metabolite
Association: protein-metabolite associations by manual literature curation
Measurement: association by literature curation

Genes (34):
- DGAT2 (diacylglycerol O-acyltransferase 2)
- CPT1B (carnitine palmitoyltransferase 1B)
- APOB (apolipoprotein B)
- CETP (cholesteryl ester transfer protein)
- CPT1A (carnitine palmitoyltransferase 1A)
- LIPC (lipase C, hepatic type)
- PNPLA3 (patatin like domain 3, 1-acylglycerol-3-phosphate O-acyltransferase)
- PNLIPRP2 (pancreatic lipase related protein 2 (gene/pseudogene))
- LPL (lipoprotein lipase)
- CPT2 (carnitine palmitoyltransferase 2)
- CD36 (CD36 molecule (CD36 blood group))
- LIPF (lipase F, gastric type)
- MOGAT1 (monoacylglycerol O-acyltransferase 1)
- PNPLA4 (patatin like domain 4, phospholipase and triacylglycerol lipase)
- CEL (carboxyl ester lipase)
- LIPG (lipase G, endothelial type)
- MGLL (monoglyceride lipase)
- DGAT1 (diacylglycerol O-acyltransferase 1)
- APOC3 (apolipoprotein C3)
- LIPE (lipase E, hormone sensitive type)
- MOGAT2 (monoacylglycerol O-acyltransferase 2)
- APOA1 (apolipoprotein A1)
- APOA4 (apolipoprotein A4)
- PNLIPRP1 (pancreatic lipase related protein 1)
- SLC27A1 (solute carrier family 27 member 1)
- PLB1 (phospholipase B1)
- LIPA (lipase A, lysosomal acid type)
- CES1 (carboxylesterase 1)
- MOGAT3 (monoacylglycerol O-acyltransferase 3)
- P4HB (prolyl 4-hydroxylase subunit beta)
- PNLIP (pancreatic lipase)
- APOE (apolipoprotein E)
- APOA5 (apolipoprotein A5)
- MTTP (microsomal triglyceride transfer protein)

Set: TG(20:1(11Z)/15:0/20:4(8Z,11Z,14Z,17Z))
Link: http://www.hmdb.ca/metabolites/HMDB50333
